# replication fork processing

Organism: Caenorhabditis elegans
Source: Gene Ontology annotations
Aspect: biological process
Evidence codes: IBA biological aspect of ancestor; IEA electronic annotation

The process in which a DNA replication fork that has stalled is restored to a functional state and replication is restarted. The stalling may be due to DNA damage, DNA secondary structure, bound proteins, dNTP shortage, or other causes.

Genes annotated directly (1):
- tipn-1 (Protein TIPIN homolog): involved in, IEA

Genes annotated directly: involved in, IBA (4):
trul-1, smrc-1, Y48E1C.1, F35H10.5

Further genes annotated to more specific terms (2):
dna-2 rad-51

Identifier: GO:0031297
Synonyms: collapsed replication fork processing; recovery from replication fork arrest; recovery from replication fork stalling
Parent terms: is a DNA-templated DNA replication maintenance of fidelity
Child terms with annotated genes: replication fork reversal (1); mitotic recombination-dependent replication fork processing (1)
